abnormal brain wave pattern
Rattus norvegicus, Rat Genome Database, Mammalian Phenotype annotations

any anomaly in the standard pattern of rhythmic and rapid fluctuation of electrical potential between parts of the brain, often visualized on an electroencephalogram (EEG); the pattern is often measured to diagnose neurological conditions such as seizure disorders (epilepsy)

Identifier: MP:0004994
Synonyms: abnormal ECoG pattern; abnormal EEG pattern; abnormal electrocorticogram pattern
Parent terms: is a abnormal nervous system electrophysiology

Genes whose perturbation gives this phenotype (2):
- Nlgn3 (neuroligin 3): PMID:28958035
- Fmr1 (fragile X messenger ribonucleoprotein 1): PMID:33031903
